Organism: Homo sapiens
Source: Harmonizome dataset HuGE Navigator Gene-Phenotype Associations
Set type: phenotype
Association: gene-phenotype associations by automated GWAS curation
Measurement: genetic association by text-mining

Genes (37):
- RNASEL (ribonuclease L)
- KIR3DL1 (killer cell immunoglobulin like receptor, three Ig domains and long cytoplasmic tail 1)
- APOL1 (apolipoprotein L1)
- KIR2DS2 (killer cell immunoglobulin like receptor, two Ig domains and short cytoplasmic tail 2)
- CCR2 (C-C motif chemokine receptor 2)
- HLA-B (major histocompatibility complex, class I, B)
- KIR2DL1 (killer cell immunoglobulin like receptor, two Ig domains and long cytoplasmic tail 1)
- HLA-DRB1 (major histocompatibility complex, class II, DR beta 1)
- KIR2DS1 (killer cell immunoglobulin like receptor, two Ig domains and short cytoplasmic tail 1)
- MTHFR (methylenetetrahydrofolate reductase)
- HLA-C (major histocompatibility complex, class I, C)
- CXCR4 (C-X-C motif chemokine receptor 4)
- GSTM1 (glutathione S-transferase mu 1)
- EPHX1 (epoxide hydrolase 1)
- KIR2DS3 (killer cell immunoglobulin like receptor, two Ig domains and short cytoplasmic tail 3)
- CCR5 (C-C motif chemokine receptor 5)
- KIR2DS4 (killer cell immunoglobulin like receptor, two Ig domains and short cytoplasmic tail 4 (gene/pseudogene))
- TNF (tumor necrosis factor)
- GSTT1 (glutathione S-transferase theta 1)
- IFNG (interferon gamma)
- KIR3DS1 (killer cell immunoglobulin like receptor, three Ig domains and short cytoplasmic tail 1)
- CYP2E1 (cytochrome P450 family 2 subfamily E member 1)
- KIR2DL4 (killer cell immunoglobulin like receptor, two Ig domains and long cytoplasmic tail 4)
- HLA-G (major histocompatibility complex, class I, G)
- KIR2DL5A (killer cell immunoglobulin like receptor, two Ig domains and long cytoplasmic tail 5A)
- HLA-A (major histocompatibility complex, class I, A)
- HLA-DQB1 (major histocompatibility complex, class II, DQ beta 1)
- HLA-DQA1 (major histocompatibility complex, class II, DQ alpha 1)
- KIR2DP1 (killer cell immunoglobulin like receptor, two Ig domains pseudogene 1)
- HLA-DPB1 (major histocompatibility complex, class II, DP beta 1)
- KIR2DL3 (killer cell immunoglobulin like receptor, two Ig domains and long cytoplasmic tail 3)
- KIR2DL2 (killer cell immunoglobulin like receptor, two Ig domains and long cytoplasmic tail 2)
- EGFR (epidermal growth factor receptor)
- KIR3DL3 (killer cell immunoglobulin like receptor, three Ig domains and long cytoplasmic tail 3)
- KIR3DL2 (killer cell immunoglobulin like receptor, three Ig domains and long cytoplasmic tail 2)
- TP53 (tumor protein p53)
- KIR2DS5 (killer cell immunoglobulin like receptor, two Ig domains and short cytoplasmic tail 5)

Set: Tumor Virus Infections
Infection with human herpesvirus 4 (HERPESVIRUS 4, HUMAN); which may facilitate the development of various lymphoproliferative disorders. These include BURKITT LYMPHOMA (African type), INFECTIOUS MONONUCLEOSIS, and oral hairy leukoplakia (LEUKOPLAKIA, HAIRY).. A Herpesviridae infectious disease that results_in infection, has_agent Human herpesvirus 4, which is transmitted_by contact with the saliva. (Experimental Factor Ontology, EFO_0000769)
